# hereditary spherocytosis type 3

Organism: Mus musculus
Source: Rat Genome Database disease ontology annotations
Evidence codes: IAGP association of genotype and phenotype; ISO sequence orthology

A hereditary spherocytosis that has material basis in an autosomal dominant mutation of the SPTA1 gene on chromosome 1q23.1.

Genes annotated directly (3):
- Spta1 (spectrin alpha, erythrocytic 1): IAGP from MouseDO; ISO from CTD; ISO from OMIM; 1 more
- Sptb (spectrin beta, erythrocytic): ISO from ClinVar
- Szt2 (SZT2 subunit of KICSTOR complex): ISO from ClinVar PMID:23932106

Identifier: DOID:0110918
Synonyms: hereditary spherocytosis 3; HS3; SPH3; spherocytosis type 3; spherocytosis type 3, autosomal recessive
Parent terms: is a autosomal recessive disease; is a hereditary spherocytosis
